clathrin-coated endocytic vesicle membrane
Homo sapiens, Harmonizome dataset COMPARTMENTS Curated Protein Localization Evidence Scores

The lipid bilayer surrounding a clathrin-coated endocytic vesicle. (Gene Ontology, GO_0030669)

Set type: cellular component
Association: protein-cellular component associations by integrating evidence from manual literature curation
Measurement: association by literature curation

Genes (35):
- AP2S1 (adaptor related protein complex 2 subunit sigma 1)
- TYRP1 (tyrosinase related protein 1)
- AP2A1 (adaptor related protein complex 2 subunit alpha 1)
- CD74 (CD74 molecule)
- HLA-DRB5 (major histocompatibility complex, class II, DR beta 5)
- HLA-DRB4 (major histocompatibility complex, class II, DR beta 4)
- HLA-DRB1 (major histocompatibility complex, class II, DR beta 1)
- HLA-DRB3 (major histocompatibility complex, class II, DR beta 3)
- HLA-DPA1 (major histocompatibility complex, class II, DP alpha 1)
- HLA-DQB1 (major histocompatibility complex, class II, DQ beta 1)
- HLA-DPB1 (major histocompatibility complex, class II, DP beta 1)
- CD207 (CD207 molecule)
- FCGR1BP (Fc gamma receptor Ib, pseudogene)
- FCGR1A (Fc gamma receptor Ia)
- CLTA (clathrin light chain A)
- CLTC (clathrin heavy chain)
- AP2M1 (adaptor related protein complex 2 subunit mu 1)
- SH3GL2 (SH3 domain containing GRB2 like 2, endophilin A1)
- HLA-DRA (major histocompatibility complex, class II, DR alpha)
- HLA-DQB3 (major histocompatibility complex, class II, DQ beta 3)
- HLA-DQB2 (major histocompatibility complex, class II, DQ beta 2)
- HLA-DQA1 (major histocompatibility complex, class II, DQ alpha 1)
- HLA-DQA2 (major histocompatibility complex, class II, DQ alpha 2)
- AP2B1 (adaptor related protein complex 2 subunit beta 1)
- AP2A2 (adaptor related protein complex 2 subunit alpha 2)
- LDLR (low density lipoprotein receptor)
- APOB (apolipoprotein B)
- ROR2 (ROR family WNT receptor 2)
- FZD2 (frizzled class receptor 2)
- FZD4 (frizzled class receptor 4)
- FZD5 (frizzled class receptor 5)
- WNT5A (Wnt family member 5A)
- SGIP1 (SH3GL interacting endocytic adaptor 1)
- EPN2 (epsin 2)
- EPS15 (epidermal growth factor receptor pathway substrate 15)
